abnormal platelet volume
Mus musculus (genes given as human orthologs), Harmonizome dataset MPO Gene-Phenotype Associations

Anomalous size of platelets. Most normal sized platelets are 1.5 to 3 micrometers in diameter. Large platelets are 4 to 7 micrometers. Giant platelets are larger than 7 micrometers and usually 10 to 20 micrometers. (Human Phenotype Ontology, HP_0011876)

Link: http://www.informatics.jax.org/searches/Phat.cgi?id=MP:0002586
Set type: phenotype
Association: gene-phenotype associations from phenotyping studies of knockout mice
Measurement: association by various assays depending on phenotype

Genes (41):
PLD1, ZNF182, METTL24, AHCYL1, WDTC1, AMPD1, SYT1, RABGGTA, WDR37, SQSTM1, MPL, C1GALT1, NBEAL2, SYTL1, AP4E1, JAK1, ADD1, BACH2, NHP2, PEX3, ARID4A, PEDS1, FOXP3, ABCG5, GPR107,
PIK3C2A, PDLIM1, KIT, MPIG6B, THPO, ZFPM1, PHF20, MYSM1, GP1BA, SNAP47, SLC25A21, PRKAB1, GATA1, ST3GAL4, GP1BB, JAK2
